# Yersinia infections

Organism: Homo sapiens
Source: DisGeNET, all sources
Class: Disease or Syndrome

Score below 0.1, mostly text-mined (17):
- IL10 (interleukin 10)
- CASP8 (caspase 8)
- COX8A (cytochrome c oxidase subunit 8A)
- CPB2 (carboxypeptidase B2)
- CYLD (CYLD lysine 63 deubiquitinase)
- F3 (coagulation factor III, tissue factor)
- FYB1 (FYN binding protein 1)
- IL6 (interleukin 6)
- SERPINE1 (serpin family E member 1)
- TLR2 (toll like receptor 2)
- TLR5 (toll like receptor 5)
- TNF (tumor necrosis factor)
- VEGFA (vascular endothelial growth factor A)
- BCAR1 (BCAR1 scaffold protein, Cas family member)
- TNMD (tenomodulin)
- NOD2 (nucleotide binding oligomerization domain containing 2)
- MFT2 (Trichoepithelioma, multiple familial, 2)

UMLS: C0043407
